protein methylation (GO:0006479)
Saccharomyces cerevisiae, YeastEnrichr library GO Biological Process 2018

Set type: genes annotated to a Gene Ontology biological process

Genes (14):
CTM1 EFM2 HMT1 LGE1 MTQ2 PPM1 RKM5 RMT2 SET2 SFM1 STE14 TAE1 TRM112 YNL092W
